Organism: Canis lupus familiaris
Source: Gene Ontology annotations
Aspect: molecular function
Evidence codes: IEA electronic annotation

Genes annotated directly (2):
- SLC29A2 (solute carrier family 29 member 2): enables, IEA
- SLC29A1 (solute carrier family 29 member 1): enables, IEA

Further genes annotated to more specific terms (1):
SLC25A26

GO term: purine nucleoside transmembrane transporter activity
Enables the transfer of a purine nucleoside, a purine base covalently bonded to a ribose or deoxyribose sugar, from one side of a membrane to the other.
Identifier: GO:0015211
Parent terms: is a nucleoside transmembrane transporter activity
Child terms with annotated genes: S-adenosyl-L-methionine:S-adenosyl-L-homocysteine antiporter activity (1)
